# camera-type eye development (GO:0043010)

Organism: Rattus norvegicus
Source: miEAA, GO Annotations indirect mature

microRNAs (15):
rno-miR-124-3p rno-miR-182 rno-miR-190a-5p rno-miR-21-5p rno-miR-221-3p rno-miR-222-3p rno-miR-27a-3p rno-miR-27b-3p rno-miR-30a-5p rno-miR-30c-5p rno-miR-338-3p rno-miR-383-5p rno-miR-450a-5p rno-miR-652-3p rno-miR-96-5p
